GO term: inosinate nucleosidase activity
Species: Escherichia coli K-12
Database: Gene Ontology annotations
Description: Catalysis of the reaction: H2O + IMP = D-ribose 5-phosphate + hypoxanthine.
Identifier: GO:0047723
Parent terms: is a hydrolase activity, hydrolyzing N-glycosyl compounds
Aspect: molecular function
Evidence codes: IDA direct assay; IEA electronic annotation

Genes annotated directly (1):
- ppnN (nucleotide 5'-monophosphate nucleosidase): enables, IDA PMID:27941785; IEA
